Transcription factor: ZNF2 (zinc finger protein 2)
Species: Homo sapiens
Database: ChEA3 tissue library, heart
Content: genes co-expressed with the factor in samples of this tissue

Co-expressed genes (300):
HELQ, ZNF879, ZNF45, ZNF221, MYNN, ZNF235, ZFP1, ZNF461, RPGRIP1, TRAPPC13, THUMPD2, NEMP2, TSLIG2, RBBP5, TTC21A, PPP4R1L, CEP19, DCLRE1C, EFHB, CHM, ZNF570, BTBD8, FAM114A2, ZNF285, COP1,
ZNF846, NEK11, LRRC34, ING4, PAPOLG, DNAAF11, RNF25, RNASEH2B, TUBGCP5, SLC25A32, TCEANC, NHEJ1, TOR1AIP1, SMG8, TYW1, DNAJC24, ZNF222, INTS9, CHURC1, THYN1, IFT74, ZNF143, SNIP1, CDKN2AIP, ZNF696,
MPL, PACRGL, HPGDS, CTD-2583A14.10, ENOX1, TXNRD3, GDPD1, FAM76B, RBM34, COPS2, ARFIP1, ZNF223, STRN3, PRPF4, PRIMPOL, WHAMM, ZNF18, SLC10A7, ZFP69, SPIN2B, TSNAXIP1, IFT54, GLMN, NSMCE2, KRABD4,
TANK, LRRC27, TTC12, SLC4A1AP, B3GALNT2, PAK3, PPP1R21, RP5-874C20.8, RAD51C, CEP44, PARN, TAF2, INTS8, FRRS1, ZNF420, TTC13, ZNF34, MRPS22, AIMP1, ZNF343, ZNF250, WASHC3, ELP3, RELCH, CDC27,
ZKSCAN5, TMEM234, COG2, CTD-2192J16.17, MIER1, METTL4, CCDC47, MLH1, PRRG2, AFMID, PEX3, TRNAU1AP, AC084219.2, ZNF182, RIOK2, WDR47, FDXACB1, KLHL27, TFB2M, BBS9, SLC24A1, USP48, LY86, RABGEF1, CCDC158,
BIVM-ERCC5, LZTFL1, TBC1D5, NUDT6, MIOS, AIRIM, UPF2, ZCWPW1, GDAP1, UTP15, NFKB1, IMPACT, MAP4K3, RNFT1, NSL1, TTC39C, PMS2, MSL3, PUS10, FSAF1, CCDC62, ALKBH8, C1orf54, MBIP, ZIM2,
PDCD7, POLR1B, RIT1, ZFP82, HLTF, DNAJC17, ZNF229, CSNK1G3, ZNF234, LTN1, EXOC2, NEK5, ELL3, RSPRY1, EAF2, MTM1, DZANK1, CDKN3, SHLD1, GTF3C3, CEP83, BBS7, DMC1, STYXL1, TIMM10B,
U2AF1L4, ALKBH3, SUGP1, ZBED11, KRABD1, RABEP1, LCA5, PLS1, TMEM217, LEMD3, HBS1L, ODR4, GTPBP10, HDAC8, TRAPPC8, RNF111, DHX40, ARNT, ARPC4-TTLL3, FAM149A, BBS4, ZFAND4, ZNF135, MSH3, PIGX,
PPWD1, CRYZ, NT5C3A, RNGTT, ZBTB14, USP40, CBLL1, SCFD1, ATOX1, OXNAD1, ZFP14, HEXIM2, PFN4, ENPP5, TPRKB, INMT-MINDY4, RSL1D1, THSD7B, CDK8, S100A2, ACAD11, RNF141, PMF1-BGLAP, ASIC4, TOP6BL,
CYP7B1, EBNA1BP2, ABHD6, GPR34, CFAP161, AMN1, ZFP91-CNTF, CCNK, ZNF622, CREB3, AP3B1, MAGOH, CHURC1-FNTB, TRIM32, LYG1, HEATR5B, IL36R, UBR2, NSMAF, COX18, TMEM131L, FAM13B, SMC6, ZNF599, ENDOV,
CFAP36, PLRG1, PIWIL4, ZNF224, HHAT, RECQL, MAT2B, ZNF670, LHX9, SLC16A4, PRDM8, SCFD2, GOSR2, MCF2, TTC16, CSDE1, PSME3, SPA17, TDRD3, CREB3L4, SLC25A3, DCAF1, CTD-2027I19.2, TBC1D23, UTP25,
AGMO, CAPN14, AC008074.1, PPP1R36, ZNF565, FAM13C, SPRTN, PIGF, RPS6KC1, DCAF10, MED31, NOP10, ZNF487, TRIM23, AKAP7, UBE2K, ZNF197, PSME1, IFT46, CATSPERT, USO1, HSPA13, RUFY2, DHDDS, TRMT10A
